GO term: posterior mesonephric tubule development
Species: Macaca mulatta
Database: Gene Ontology annotations
Description: The progression of the posterior mesonephric tubule over time, from its initial formation to the mature structure. The posterior mesonephric tubule is an epithelial tube that is part of the mesonephros.
Identifier: GO:0072166
Parent terms: is a mesonephric tubule development
Child terms with annotated genes: specification of posterior mesonephric tubule identity (1)
Aspect: biological process
Evidence codes: IEA electronic annotation

Genes annotated directly (1):
- OSR1 (odd-skipped related transcription factor 1): involved in, IEA
